# calcium ion import (GO:0070509)

Organism: Homo sapiens
Source: miEAA, GO Annotations indirect mature

microRNAs (171):
hsa-miR-1-3p, hsa-miR-1226-3p, hsa-miR-1226-5p, hsa-miR-1229-3p, hsa-miR-1245b-5p, hsa-miR-125a-3p, hsa-miR-1268a, hsa-miR-1268b, hsa-miR-1277-5p, hsa-miR-1303, hsa-miR-1305, hsa-miR-1322, hsa-miR-135b-5p, hsa-miR-136-5p, hsa-miR-140-3p, hsa-miR-142-5p, hsa-miR-146a-3p, hsa-miR-146b-5p, hsa-miR-16-5p, hsa-miR-1825, hsa-miR-185-5p, hsa-miR-186-3p, hsa-miR-190a-3p, hsa-miR-1910-3p, hsa-miR-199a-5p,
hsa-miR-199b-5p, hsa-miR-19a-5p, hsa-miR-19b-1-5p, hsa-miR-19b-2-5p, hsa-miR-203b-3p, hsa-miR-2052, hsa-miR-208a-3p, hsa-miR-208b-3p, hsa-miR-2110, hsa-miR-2467-3p, hsa-miR-26b-5p, hsa-miR-29a-5p, hsa-miR-302a-3p, hsa-miR-302b-3p, hsa-miR-302c-3p, hsa-miR-302d-3p, hsa-miR-302e, hsa-miR-31-5p, hsa-miR-3135a, hsa-miR-3142, hsa-miR-3148, hsa-miR-3150a-3p, hsa-miR-3150b-3p, hsa-miR-3161, hsa-miR-3162-3p,
hsa-miR-3190-5p, hsa-miR-335-5p, hsa-miR-33a-5p, hsa-miR-33b-5p, hsa-miR-340-5p, hsa-miR-3606-3p, hsa-miR-3612, hsa-miR-3616-3p, hsa-miR-3622a-5p, hsa-miR-372-3p, hsa-miR-373-3p, hsa-miR-377-5p, hsa-miR-378a-5p, hsa-miR-3922-5p, hsa-miR-3924, hsa-miR-3926, hsa-miR-3934-5p, hsa-miR-3937, hsa-miR-3978, hsa-miR-410-3p, hsa-miR-4257, hsa-miR-4260, hsa-miR-4282, hsa-miR-4423-3p, hsa-miR-4446-5p,
hsa-miR-4450, hsa-miR-4468, hsa-miR-4474-5p, hsa-miR-4490, hsa-miR-450a-2-3p, hsa-miR-4511, hsa-miR-455-3p, hsa-miR-4635, hsa-miR-4653-3p, hsa-miR-4667-3p, hsa-miR-4668-3p, hsa-miR-4672, hsa-miR-4680-5p, hsa-miR-4683, hsa-miR-4695-5p, hsa-miR-4699-3p, hsa-miR-4710, hsa-miR-4721, hsa-miR-4733-3p, hsa-miR-4755-5p, hsa-miR-4756-3p, hsa-miR-4766-5p, hsa-miR-4774-5p, hsa-miR-4775, hsa-miR-4784,
hsa-miR-4786-5p, hsa-miR-4789-5p, hsa-miR-484, hsa-miR-494-3p, hsa-miR-5006-3p, hsa-miR-500a-5p, hsa-miR-501-5p, hsa-miR-5011-5p, hsa-miR-507, hsa-miR-512-3p, hsa-miR-513a-3p, hsa-miR-513c-3p, hsa-miR-515-5p, hsa-miR-5193, hsa-miR-519a-3p, hsa-miR-519b-3p, hsa-miR-519c-3p, hsa-miR-519d-5p, hsa-miR-519e-5p, hsa-miR-520a-3p, hsa-miR-520b-3p, hsa-miR-520c-3p, hsa-miR-520d-3p, hsa-miR-520e-3p, hsa-miR-542-3p,
hsa-miR-548s, hsa-miR-548u, hsa-miR-557, hsa-miR-5572, hsa-miR-5582-5p, hsa-miR-5590-3p, hsa-miR-5693, hsa-miR-5695, hsa-miR-590-3p, hsa-miR-599, hsa-miR-6072, hsa-miR-6083, hsa-miR-6086, hsa-miR-6124, hsa-miR-640, hsa-miR-6499-3p, hsa-miR-650, hsa-miR-6511a-3p, hsa-miR-6511a-5p, hsa-miR-6511b-3p, hsa-miR-6516-5p, hsa-miR-665, hsa-miR-6763-5p, hsa-miR-6768-5p, hsa-miR-6784-3p,
hsa-miR-6790-3p, hsa-miR-6810-5p, hsa-miR-6821-3p, hsa-miR-6822-3p, hsa-miR-6840-3p, hsa-miR-6847-5p, hsa-miR-6849-3p, hsa-miR-6857-5p, hsa-miR-6862-3p, hsa-miR-6865-3p, hsa-miR-6883-3p, hsa-miR-6888-5p, hsa-miR-6891-3p, hsa-miR-7156-3p, hsa-miR-7158-3p, hsa-miR-7161-5p, hsa-miR-760, hsa-miR-764, hsa-miR-8057, hsa-miR-8087, hsa-miR-877-5p
